Organism: Homo sapiens
Source: Harmonizome dataset NURSA Protein-Protein Interactions
Set type: interacting protein
Association: protein-protein associations by co-occurrence of proteins in complexes recovered using IP-MS
Measurement: protein complex by immuno-precipitation followed by mass spectrometry

Genes (7):
PLOD1, AHNAK, ATXN1L, PHF10, PLOD2, P4HA1, CCDC18

Gene list: COLGALT1
collagen beta(1-O)galactosyltransferase 1.  (NCBI Entrez Gene Database, 79709)
Link: http://www.ncbi.nlm.nih.gov/gene/79709
